# REST (part 2 of 2)

Organism: Homo sapiens
Source: Harmonizome dataset ChEA Transcription Factor Targets
Set type: transcription factor
Association: target gene-transcription factor associations from low-throughput or high-throughput transcription factor functional studies
Measurement: association by data aggregation

RE1-silencing transcription factor. This gene encodes a transcriptional repressor that represses neuronal genes in non-neuronal tissues. It is a member of the Kruppel-type zinc finger transcription factor family. It represses transcription by binding a DNA sequence element called the neuron-restrictive silencer element. The protein is also found in undifferentiated neuronal progenitor cells and it is thought that this repressor may act as a master negative regular of neurogenesis. Alternatively spliced transcript variants have been described [provided by RefSeq, Jul 2010] (NCBI Entrez Gene Database, 5978)

Genes, continued:
MOB2, MOB3C, MOBP, MON1B, MORC1, MORC3, MOV10, MPC2, MPG, MPI, MPIG6B, MPLKIP, MPPED1, MPPED2, MPRIP, MPV17, MPV17L, MRAP, MRAP2, MRAS, MREG, MRGPRE, MRGPRG, MRGPRX2, MRM1,
MRM2, MRPL1, MRPL10, MRPL16, MRPL17, MRPL21, MRPL3, MRPL35, MRPL39, MRPL45, MRPL55, MRPL58, MRPS26, MRPS27, MRPS33, MRPS5, MRPS6, MRS2, MRTO4, MS4A10, MSH6, MSI2, MSL1, MSMB, MSMO1,
MSRA, MSRB2, MSX1, MSX2, MTA1, MTBP, MTCL1, MTCL3, MTERF2, MTERF4, MTF2, MTFP1, MTFR1, MTG2, MTHFD1, MTHFS, MTMR14, MTMR2, MTMR3, MTMR6, MTMR9, MTNR1B, MTOR, MTRF1L, MTSS1,
MTSS2, MTUS1, MTUS2, MTVR2, MUC13, MUL1, MUM1, MVB12B, MYCN, MYD88, MYDGF, MYEF2, MYG1, MYH10, MYH14, MYH2, MYH3, MYH8, MYL2, MYLK2, MYLK3, MYO16, MYO18A, MYO18B, MYO1A,
MYO1D, MYO3A, MYO3B, MYO5B, MYO9B, MYOD1, MYOM1, MYOZ2, MYRIP, MYT1, MYT1L, N4BP1, N4BP3, NAA35, NABP2, NACAD, NADK, NAGPA, NAIP, NALCN, NALF1, NALF2, NANOG, NANOS2, NANP,
NAP1L2, NAP1L3, NAPB, NAV1, NAV2, NAV3, NAXE, NBAS, NCALD, NCAM1, NCAM2, NCAN, NCBP2, NCK1, NCKAP1L, NCKAP5, NCLN, NCOA5, NCR1, NCS1, NDNF, NDP, NDRG4, NDST1, NDUFA12,
NDUFA5, NDUFA8, NDUFAF3, NDUFAF8, NDUFB3, NDUFB4, NDUFC1, NDUFS1, NDUFS3, NDUFS7, NEBL, NECTIN1, NECTIN2, NEDD1, NEDD4L, NEDD9, NEFH, NEFL, NEFM, NEK11, NEK4, NEK6, NEK7, NEK8, NELFB,
NELFE, NELL1, NELL2, NENF, NEO1, NETO1, NEUROD1, NEUROD2, NEUROD4, NEUROG3, NF2, NFAM1, NFASC, NFAT5, NFATC2IP, NFE2L1, NFIC, NFKB1, NFKB2, NFKBIZ, NGDN, NHLH2, NHLRC1, NIBAN2, NIM1K,
NIN, NINJ2, NIPBL, NKAIN3, NKAIN4, NKTR, NKX2-5, NKX3-2, NLK, NLRC5, NLRP14, NLRP4, NLRP5, NLRP6, NLRP9, NMBR, NME1, NME4, NME7, NME8, NMNAT1, NMNAT2, NMNAT3, NMRAL1, NMS,
NMT2, NMUR2, NNAT, NOA1, NOCT, NOD1, NOL10, NOS1, NOS2, NOS3, NOTCH2, NOVA1, NOVA2, NPAS1, NPAS3, NPAS4, NPC1, NPC2, NPDC1, NPEPL1, NPEPPS, NPHP3, NPHS1, NPLOC4, NPM1,
NPM2, NPNT, NPPA, NPPB, NPTX1, NPTX2, NPTXR, NPY2R, NR0B1, NR1D1, NR1H3, NR1H4, NR2C1, NR2E1, NR2E3, NR2F1, NR2F2, NR3C1, NR4A1, NR5A2, NRARP, NRBP1, NRCAM, NRF1, NRG1,
NRG2, NRG3, NRG4, NRIP2, NRIP3, NRSN1, NRXN1, NRXN2, NRXN3, NSA2, NSDHL, NSF, NSG1, NSL1, NSMAF, NSMCE3, NSMF, NSRP1, NSUN2, NSUN3, NSUN7, NT5C3B, NT5M, NTM, NTN1,
NTN5, NTRK2, NTRK3, NTSR1, NTSR2, NUCB2, NUCKS1, NUDT10, NUDT15, NUDT3, NUDT4, NUP210, NUP42, NUP43, NUP54, NUP62, NUPR2, NVL, NWD1, NWD2, NXNL2, NXPE2, NXPE4, NXPH1, NXPH2,
NXPH3, NXT2, NYAP2, OAF, OARD1, OASL, OBSCN, OCLN, ODC1, OFCC1, OGA, OGDH, OGDHL, OGFOD2, OLFM1, OLFM3, OLFM4, OLFML2A, OLFML3, OLIG1, OLIG3, OMA1, OMG, ONECUT1, ONECUT2,
OPA3, OPCML, OPRL1, OPRM1, OPTC, OR10A5, OR10G4, OR10G7, OR10G9, OR10J1, OR10J3, OR10J5, OR10W1, OR12D2, OR13C3, OR13F1, OR13J1, OR1A1, OR1B1, OR1D2, OR1E2, OR1J2, OR1L6, OR1N1, OR2A25,
OR2AG1, OR2AG2, OR2AK2, OR2AT4, OR2B11, OR2H2, OR2L2, OR2S2, OR2T1, OR2T8, OR2Z1, OR4A5, OR4C11, OR4C13, OR4C15, OR4D1, OR4D11, OR4K1, OR4N2, OR52B6, OR52J3, OR52K2, OR5AC2, OR5AR1, OR5B21,
OR5B3, OR5J2, OR5K1, OR5K3, OR5L2, OR5M10, OR5M11, OR5P3, OR5V1, OR6C1, OR6C3, OR6C6, OR6C65, OR6C76, OR6F1, OR6X1, OR7C2, OR7D4, OR7E24, OR8A1, OR8D1, OR8D2, OR8G2P, OR8H1, OR8I2,
OR9K2, ORC1, ORC5, ORM1, ORMDL1, OS9, OSBP2, OSBPL2, OSBPL3, OSBPL7, OSER1, OSGIN2, OSMR, OTOA, OTOG, OTOL1, OTOP2, OTOP3, OTOR, OTP, OTUD7A, OTULINL, OVCA2, OVOL1, P2RY10,
P4HA1, P4HA2, P4HB, P4HTM, PABIR1, PABPC1, PABPC5, PACRGL, PACS1, PACSIN1, PADI4, PAFAH1B1, PAFAH1B3, PAH, PAIP1, PAIP2, PAK2, PALM, PALM2AKAP2, PALS1, PALS2, PAN3, PANK1, PANK2, PANK3,
PANX1, PAPLN, PAPOLA, PAPSS1, PAQR7, PAQR9, PARD3, PARD6B, PARG, PARM1, PARP1, PARP14, PARVB, PARVG, PATL1, PAWR, PAX2, PAX4, PAX5, PAX7, PAX8, PAXIP1, PBDC1, PBX3, PCBD1,
PCBP2, PCBP3, PCCB, PCDH1, PCDH15, PCDH17, PCDH7, PCDH8, PCDH9, PCDHA1, PCDHA2, PCDHAC1, PCDHB1, PCDHB10, PCDHB15, PCDHB16, PCDHB19P, PCDHB3, PCDHGA10, PCDHGA5, PCGF5, PCGF6, PCIF1, PCLO, PCMT1,
PCNX4, PCSK1, PCSK1N, PCSK2, PDCD1, PDCD2, PDCD6IP, PDE1A, PDE2A, PDE4D, PDE4DIP, PDE5A, PDE6C, PDE7A, PDE7B, PDGFB, PDGFC, PDGFD, PDIA3, PDIA5, PDK1, PDLIM4, PDPN, PDS5B, PDSS1,
PDYN, PDZK1IP1, PEA15, PEBP1, PEDS1, PELO, PEPD, PEX14, PEX2, PEX26, PEX3, PEX5L, PEX7, PFDN1, PFKM, PGBD5, PGBDF, PGGT1B, PGK2, PGLYRP3, PGLYRP4, PGM1, PHACTR1, PHACTR3, PHAX,
PHC3, PHF10, PHF12, PHF2, PHF21B, PHF24, PHKB, PHYHIPL, PI4K2A, PI4K2B, PI4KB, PIAS3, PIGP, PIGQ, PIGS, PIGV, PIK3AP1, PIK3C3, PIK3CB, PIK3R1, PIK3R2, PIK3R5, PIM1, PIM3, PIP4K2A,
PIP4K2C, PIP5K1A, PIP5K1B, PIPOX, PISD, PITPNM2, PITPNM3, PITX1, PIWIL1, PJA1, PJA2, PKD1L2, PKDCC, PKIB, PKIG, PKNOX1, PKNOX2, PLA2G6, PLAT, PLCD4, PLCE1, PLCG2, PLCH2, PLCXD3, PLD5,
PLEK, PLEK2, PLEKHB2, PLEKHF2, PLET1, PLF, PLGRKT, PLN, PLOD3, PLPP3, PLPP6, PLPP7, PLPPR1, PLPPR5, PLRG1, PLS3, PLTP, PLXDC2, PLXNA1, PLXNA2, PLXNA4, PLXNB1, PLXNB2, PLXNC1, PMAIP1,
PMEPA1, PMF1, PMM2, PNKD, PNMA1, PNMA2, PNPLA3, PNPLA5, POC1B, PODXL, POFUT2, POGK, POGLUT3, POLA2, POLE, POLM, POLN, POLQ, POLR1B, POLR2A, POLR2B, POLR2G, POLR2J, POLR2M, POLR3B,
POLR3F, POLR3K, POLRMT, POMC, POMGNT2, POP5, POR, PORCN, POU1F1, POU2F1, POU2F2, POU3F1, POU3F2, POU4F1, POU4F2, POU4F3, PPA2, PPARGC1B, PPBP, PPFIA2, PPFIA3, PPIH, PPIL1, PPIL2, PPIP5K1,
PPIP5K2, PPL, PPM1B, PPM1D, PPM1E, PPM1H, PPM1L, PPME1, PPP1R10, PPP1R11, PPP1R13L, PPP1R14C, PPP1R16B, PPP1R1C, PPP1R26, PPP1R3B, PPP1R3C, PPP1R9A, PPP2R2B, PPP2R2C, PPP2R3C, PPP2R5A, PPP2R5B, PPP2R5C, PPP3CA,
PPP3R1, PPP3R2, PPP4R4, PPP6C, PPP6R1, PPT2, PRDM1, PRDM11, PRDM12, PRDM13, PRDM14, PRDM16, PRDM2, PRDX3, PRELID2, PRELID3B, PREX2, PRIMA1, PRKAB1, PRKAR1A, PRKAR1B, PRKAR2A, PRKCA, PRKCB, PRKCE,
PRKCSH, PRKCZ, PRKD1, PRKD2, PRKG1, PRKN, PRKRA, PRLR, PRM1, PRMT6, PRMT8, PRND, PROC, PRODH, PRODH2, PROK2, PROM2, PROSER1, PROX2, PRPF40B, PRPH2, PRPS1L1, PRPS2, PRR14, PRR5L,
PRRC2A, PRSS27, PRTG, PRUNE2, PRX, PSAPL1, PSAT1, PSD, PSD2, PSD3, PSMA3, PSMA4, PSMB1, PSMB2, PSMD11, PSMD12, PSMD7, PSMF1, PSMG3, PTBP3, PTCH1, PTEN, PTF1A, PTGER1, PTGER3,
PTGES, PTGFRN, PTGIS, PTGR1, PTGR2, PTH1R, PTHLH, PTK2B, PTN, PTOV1, PTPN1, PTPN11, PTPN2, PTPN20, PTPN4, PTPRD, PTPRF, PTPRM, PTPRN, PTPRN2, PTPRO, PTPRR, PTPRS, PTPRT, PTPRU,
PTPRVP, PTRH2, PUDP, PURA, PURB, PUS10, PUS3, PUS7L, PWWP2B, PZP, QKI, QPCTL, QPRT, QRFPR, QSOX2, QTRT1, QTRT2, R3HCC1L, RAB11A, RAB11FIP2, RAB11FIP3, RAB11FIP4, RAB12, RAB18, RAB28,
RAB33B, RAB35, RAB37, RAB39A, RAB39B, RAB3C, RAB3D, RAB44, RAB4A, RAB5C, RAB7A, RAB7B, RABAC1, RABEP2, RABGAP1, RABGAP1L, RABL6, RAC2, RACGAP1, RACK1, RAD18, RAD23A, RAD23B, RAD51, RAD51C,
RAD54L2, RAF1, RAI2, RALBP1, RALGAPA1, RALGAPA2, RALGPS2, RAMP2, RANBP3, RANBP9, RAP1GAP, RAP1GAP2, RAP2A, RAPGEF1, RAPGEF2, RAPGEF6, RARA, RARB, RARS1, RARS2, RASGEF1A, RASGEF1B, RASGEF1C, RASL10B, RASSF10,
RASSF2, RASSF3, RASSF6, RBBP6, RBBP7, RBBP8, RBCK1, RBFA, RBFOX1, RBFOX2, RBFOX3, RBM12, RBM15B, RBM17, RBM19, RBM26, RBM3, RBM41, RBM5, RBMS2, RBMS3, RBMX, RBMX2, RBMXL2, RBMY1A1,
RBP7, RBPJL, RBPMS2, RCHY1, RCOR3, RDH13, RDH16, RDH8, RDM1, RDX, REEP2, REG1B, REG3A, RELA, RELCH, RELL2, RELN, REPIN1, RESP18, REST, RETREG1, RETREG3, REXO2, REXO4, RFC2,
RFESD, RFNG, RFWD3, RFX3, RFX4, RFX6, RFX8, RFXANK, RFXAP, RGL1, RGMB, RGR, RGS1, RGS12, RGS17, RGS18, RGS20, RGS7, RGS9, RHBDD1, RHBDL3, RHBG, RHCG, RHOA, RHOT1,
RHPN1, RHPN2, RIC3, RIC8B, RIIAD1, RILP, RIMBP2, RIMS2, RIMS3, RIMS4, RING1, RIOK2, RIOX1, RIPK3, RIPPLY3, RIT1, RLIM, RMI1, RMND5B, RNASE10, RNASEH1, RND1, RND3, RNF113A, RNF114,
RNF125, RNF130, RNF133, RNF139, RNF14, RNF145, RNF149, RNF167, RNF19A, RNF32, RNF38, RNF41, RNF6, RNF7, RNGTT, RNMT, RNPS1, ROBO1, ROBO2, ROM1, ROMO1, ROPN1, ROPN1L, ROR2, RORA,
RP1, RP2, RPAP3, RPE, RPH3A, RPIA, RPL10, RPL10A, RPL10L, RPL11, RPL13, RPL14, RPL17, RPL21, RPL22, RPL26, RPL29, RPL31, RPL32, RPL38, RPL7L1, RPLP1, RPP25, RPRM, RPRML,
RPS12, RPS15A, RPS19BP1, RPS21, RPS24, RPS27, RPS29, RPS6KA1, RPS6KA2, RPS6KA5, RPS6KC1, RPS7, RPS9, RPTN, RPTOR, RPUSD4, RRAGC, RRAGD, RREB1, RRS1, RSF1, RSPH6A, RSU1, RTBDN, RTEL1,
RTL5, RTL6, RTL9, RTN1, RTN2, RTN4R, RTN4RL2, RTP1, RTP3, RTRAF, RTTN, RUFY1, RUNDC3A, RUNX1T1, RWDD3, RXFP1, RXFP2, RXFP3, RXRA, RXRB, RXYLT1, RYBP, RYR2, RYR3, S100G,
S1PR1, S1PR3, S1PR4, SACK1D, SACM1L, SAG, SALL1, SALL3, SAMD10, SAMD14, SAMD3, SAMD4B, SAMSN1, SAP30, SAR1A, SARM1, SASH3, SAT1, SATB1, SATB2, SAV1, SAXO2, SAXO4, SAYSD1, SBF2,
SBK1, SBSPON, SC5D, SCAF11, SCAI, SCAMP5, SCAP, SCARB1, SCARB2, SCARNA17, SCD, SCEL, SCG2, SCG3, SCGN, SCHIP1, SCMH1, SCML2, SCN10A, SCN11A, SCN2A, SCN3B, SCN8A, SCNN1G, SCRG1,
SCRIB, SCRT1, SCRT2, SCUBE1, SDCCAG8, SDF4, SDHAF1, SDHAF4, SDK1, SDSL, SEC11C, SEC14L1, SEC14L3, SEC14L5, SEC16B, SEC22A, SEC22B, SEC23B, SEC23IP, SEC24C, SEC62, SEH1L, SEL1L, SEL1L3, SELENOK,
SELENOT, SELP, SEMA3E, SEMA4F, SEMA5B, SEMA6A, SEMA6D, SEMA7A, SENP1, SENP2, SEPSECS, SEPTIN11, SEPTIN4, SERINC1, SERINC3, SERP2, SERPINA10, SERPINA5, SERPINA6, SERPIND1, SERPINE3, SERPINI2, SESN2, SESTD1, SETD4,
SETX, SEZ6, SEZ6L2, SF1, SF3A2, SF3A3, SF3B5, SFN, SFPQ, SFRP2, SFSWAP, SFT2D1, SFTPD, SFXN1, SFXN3, SFXN5, SGCB, SGCD, SGCZ, SGF29, SGK1, SGO2, SGPP1, SGPP2, SGSM1,
SGSM3, SGTA, SH2B2, SH2D3C, SH2D4B, SH3BP4, SH3BP5L, SH3GL3, SH3KBP1, SH3PXD2B, SH3RF3, SHANK2, SHARPIN, SHC3, SHCBP1, SHFL, SHH, SHISA2, SHISA6, SHISA7, SHISA9, SHISAL2B, SHMT1, SHMT2, SHOX2,
SHPK, SHPRH, SHQ1, SHROOM3, SIAH2, SIDT2, SIGLEC5, SIGLEC8, SIK1, SIK2, SIN3B, SIPA1L1, SIPA1L3, SIRT7, SIX6, SKA1, SKAP1, SKOR1, SKOR2, SLC10A7, SLC12A2, SLC12A5, SLC12A7, SLC13A3, SLC14A1,
SLC15A4, SLC16A1, SLC16A11, SLC16A13, SLC16A14, SLC16A5, SLC16A7, SLC16A9, SLC17A6, SLC18A1, SLC18A3, SLC19A1, SLC1A1, SLC1A2, SLC1A3, SLC1A7, SLC22A12, SLC22A16, SLC22A23, SLC23A3, SLC24A2, SLC24A5, SLC25A14, SLC25A16, SLC25A21,
SLC25A24, SLC25A26, SLC25A27, SLC25A28, SLC25A3, SLC25A30, SLC25A33, SLC25A35, SLC25A39, SLC25A40, SLC25A47, SLC26A11, SLC26A3, SLC26A4, SLC26A5, SLC26A7, SLC26A9, SLC27A4, SLC27A5, SLC28A3, SLC29A1, SLC29A4, SLC2A1, SLC2A13, SLC2A9,
SLC30A1, SLC30A5, SLC31A2, SLC32A1, SLC33A2, SLC35A4, SLC35B4, SLC35C1, SLC35F3, SLC35F4, SLC35G2, SLC35H1, SLC37A3, SLC38A2, SLC38A9, SLC39A3, SLC39A4, SLC44A3, SLC49A4, SLC4A1, SLC4A1AP, SLC4A7, SLC4A8, SLC4A9, SLC52A3,
SLC5A11, SLC5A5, SLC66A2, SLC6A11, SLC6A17, SLC6A18, SLC6A2, SLC6A20, SLC6A4, SLC6A5, SLC71A1, SLC7A10, SLC7A11, SLC7A14, SLC8A1, SLC8A2, SLC8A3, SLC9A7, SLC9A8, SLC9A9, SLC9D1, SLCO2B1, SLCO4A1, SLCO5A1, SLCO6A1,
SLF1, SLF2, SLIT1, SLIT2, SLITRK1, SLITRK5, SLX4IP, SMAD2, SMAD3, SMAD5, SMARCAL1, SMARCC1, SMARCC2, SMARCD1, SMARCD3, SMARCE1, SMC3, SMC4, SMC6, SMG7, SMG8, SMG9, SMIM14, SMIM23, SMIM5,
SMPD3, SMPD4, SMPX, SMS, SMURF1, SMYD3, SNAP25, SNCA, SNCAIP, SNCB, SND1, SNED1, SNHG11, SNPH, SNRK, SNRNP48, SNRPD2, SNRPD3, SNRPE, SNRPN, SNTA1, SNTB1, SNTG1, SNTG2, SNTN,
SNU13, SNURF, SNX1, SNX12, SNX15, SNX16, SNX19, SNX2, SNX29, SNX33, SOBP, SOCS5, SOD2, SOD3, SOHLH1, SORBS1, SORBS3, SORCS1, SORCS2, SORCS3, SORL1, SOX1, SOX14, SOX21, SOX30,
SOX4, SP110, SP4, SP6, SPACA3, SPACA7, SPAG9, SPAM1, SPATA16, SPATA18, SPATA19, SPATA2, SPATA20, SPATA24, SPATA32, SPATA6, SPATA7, SPATS1, SPC24, SPDEF, SPDL1, SPDYA, SPG7, SPIC, SPICE1,
SPINK2, SPINT4, SPIRE2, SPMIP5, SPMIP9, SPNS3, SPOCK1, SPOCK3, SPON1, SPPL2A, SPPL2B, SPPL2C, SPRED3, SPRR1B, SPRR2D, SPRR2F, SPRR3, SPRY2, SPSB1, SPTA1, SPTBN4, SPTLC3, SQLE, SRARP, SRC,
SRCIN1, SRD5A1, SREK1, SRF, SRGAP3, SRM, SRP54, SRPK1, SRPK2, SRPX2, SRRM2, SRRM3, SRRM4, SRSF1, SRSF5, SRSF7, SRXN1, SS18, SSBP1, SSBP2, SSR2, SST, SSTR3, SSTR4, SSU72,
SSX9P, ST18, ST3GAL3, ST3GAL4, ST6GAL1, ST6GALNAC2, ST6GALNAC3, ST6GALNAC5, ST7, ST8SIA1, ST8SIA2, ST8SIA3, ST8SIA5, STAB2, STAC, STAG1, STAM, STAMBP, STARD13, STARD3NL, STAT4, STAT5B, STC2, STEAP3, STIMATE,
STK17B, STK31, STK32B, STK32C, STK35, STK38, STK38L, STMN1, STMN2, STMN3, STMN4, STMND1, STOML2, STOML3, STRA6, STRAP, STX12, STX16, STX17, STX18, STX1A, STX2, STX7, STXBP3, STXBP4,
STXBP6, STYXL1, SUCLA2, SUCLG1, SUCLG2, SUCNR1, SUDS3, SUGP2, SULF2, SULT1D1P, SULT1E1, SULT4A1, SUOX, SUPT16H, SUPT5H, SUPT7L, SUPV3L1, SURF6, SUSD4, SV2B, SVOP, SWSAP1, SWT1, SYCN, SYCP2,
SYK, SYN2, SYNDIG1, SYNDIG1L, SYNGR2, SYNRG, SYP, SYPL2, SYT1, SYT13, SYT14, SYT17, SYT2, SYT3, SYT4, SYT5, SYT6, SYT7, SYT9, SYVN1, TAAR9, TAB2, TAB3, TAC1, TAC4,
TACO1, TACR1, TACSTD2, TADA1, TADA3, TAF1B, TAF4, TAF7, TAF9B, TAFA1, TAFA2, TAFA5, TAFAZZIN, TAGAP, TAMALIN, TAOK2, TAOK3, TAPT1, TAS1R3, TAS2R1, TAS2R14, TAS2R3, TAS2R31, TAS2R7, TASP1,
TAX1BP1, TBC1D1, TBC1D12, TBC1D15, TBC1D19, TBC1D2, TBC1D20, TBC1D21, TBC1D22A, TBC1D30, TBC1D32, TBC1D5, TBC1D7, TBCA, TBCB, TBCD, TBCE, TBCEL, TBK1, TBKBP1, TBL1XR1, TBL2, TBX15, TBX19, TBX20,
TBX21, TBX22, TBX3, TBXAS1, TCAIM, TCEA3, TCEAL8, TCEANC, TCERG1, TCERG1L, TCF19, TCF20, TCF23, TCF25, TCF4, TCF7, TCFL5, TCHHL1, TCIM, TCL1A, TCP11X2, TCTN3, TDG, TDH, TDRD3,
TDRD6, TEAD1, TECPR2, TEF, TEFM, TEKT1, TENM2, TENM4, TENT2, TENT4A, TENT4B, TENT5C, TENT5D, TEPSIN, TERF2IP, TESK2, TEX101, TEX12, TEX2, TEX264, TEX36, TFAP2C, TFAP2D, TFAP4, TFCP2L1,
TFDP1, TFG, TGFA, TGM2, TGM4, THAP12, THAP3, THBS2, THNSL1, THOC5, THUMPD3, THY1, TIAL1, TIGD3, TIMELESS, TIMM21, TIMM29, TIMM50, TIMM8A, TIPE3, TIPRL, TJP1, TKTL1, TKTL2, TLCD3B,
TLE3, TLK2, TLL1, TLL2, TLR4, TLR7, TLR9, TLX1, TM4SF1, TM9SF2, TM9SF3, TMC1, TMC7, TMCC1, TMCC2, TMCC3, TMCO1, TMCO4, TMED4, TMED9, TMEFF1, TMEM106A, TMEM108, TMEM114, TMEM115,
TMEM120A, TMEM121, TMEM121B, TMEM126A, TMEM126B, TMEM128, TMEM130, TMEM131, TMEM131L, TMEM132B, TMEM132C, TMEM132D, TMEM132E, TMEM144, TMEM145, TMEM150C, TMEM151A, TMEM151B, TMEM154, TMEM160, TMEM161B, TMEM163, TMEM165, TMEM167A, TMEM17,
TMEM174, TMEM178B, TMEM179, TMEM18, TMEM185A, TMEM198, TMEM200A, TMEM200C, TMEM220, TMEM222, TMEM229A, TMEM229B, TMEM232, TMEM233, TMEM234, TMEM242, TMEM253, TMEM255A, TMEM255B, TMEM260, TMEM33, TMEM40, TMEM41A, TMEM43, TMEM51,
TMEM60, TMEM63C, TMEM64, TMEM65, TMEM68, TMEM69, TMEM86B, TMEM98, TMEM9B, TMIE, TMIGD1, TMOD4, TMPO, TMPRSS11D, TMPRSS13, TMPRSS15, TMPRSS3, TMPRSS5, TMTC1, TMTC3, TMTC4, TMX3, TNC, TNFRSF11A, TNFRSF17,
TNFRSF18, TNFRSF8, TNFSF10, TNNI3K, TNR, TNRC18, TNS3, TOB1, TOB2, TOM1L1, TOP1, TOP2B, TOP3B, TOPORS, TOR1AIP1, TOR1B, TOR2A, TOX3, TP53I11, TP53INP1, TP53INP2, TP53RK, TP73, TPBGL, TPCN1,
TPH1, TPH2, TPK1, TPP1, TPP2, TPPP, TPRA1, TPRN, TPSG1, TPT1, TRAF1, TRAF3IP2, TRAK1, TRAM1L1, TRAM2, TRANK1, TRAPPC1, TRAPPC2L, TRAPPC8, TRAPPC9, TRARG1, TRAT1, TRERF1, TREX2, TRHDE,
TRIM13, TRIM17, TRIM26, TRIM27, TRIM28, TRIM29, TRIM31, TRIM32, TRIM33, TRIM36, TRIM38, TRIM44, TRIM5, TRIM56, TRIM60, TRIM61, TRIM62, TRIM66, TRIM67, TRIM9, TRIO, TRIP12, TRMT1, TRMT44, TRMT61A,
TRPC3, TRPC4AP, TRPC7, TRPM1, TRPM3, TRPS1, TRPV1, TSC22D3, TSEN15, TSEN2, TSEN54, TSGA10, TSGA13, TSHZ2, TSKU, TSLIG3A, TSLIG3C, TSLP, TSN, TSNAX, TSPAN10, TSPAN13, TSPAN15, TSPAN17, TSPAN33,
TSPAN9, TSPEAR, TSPOAP1, TSPYL1, TSR3, TSSK2, TTBK1, TTC14, TTC22, TTC24, TTC29, TTC3, TTC32, TTC39B, TTC39C, TTC4, TTC7B, TTC8, TTC9B, TTI1, TTL, TTLL1, TTPAL, TTYH3, TUB,
TUBA1C, TUBB3, TUBB6, TUBG1, TUBGCP3, TUBGCP4, TULP4, TUSC2, TUSC3, TWIST2, TWNK, TXNL4A, TXNRD1, TYR, TYRP1, TYW1, U2AF1, UAP1, UBA5, UBASH3A, UBB, UBE2B, UBE2D2, UBE2E1, UBE2G2,
UBE2J1, UBE2J2, UBE2M, UBE2Q1, UBE2QL1, UBE2S, UBE3B, UBIAD1, UBL4B, UBLCP1, UBN2, UBQLN4, UBR2, UBR3, UBR5, UBR7, UBTD1, UBTD2, UBXN10, UBXN2A, UCK2, UCN, UCP1, UFM1, UFSP1,
UGT2B10, UGT2B7, UGT3A1, UGT3A2, UGT8, ULK1, UMODL1, UNC13A, UNC45A, UNC45B, UNC5A, UNC5B, UNC5C, UNC5CL, UNC5D, UNC79, UNC80, UNCX, UPF1, UPP2, UQCC1, URI1, UROC1, USE1, USF2,
USH1C, USP1, USP12, USP15, USP21, USP26, USP30, USP31, USP37, USP42, USP46, USP47, USP50, USP7, USP8, USP9X, USP9Y, USPL1, UTF1, UTP11, UTP18, UTP25, UTP3, UTRN, UTS2,
UTY, UVRAG, UVSSA, UXS1, UXT, VAMP3, VAPB, VARS2, VASH1, VASH2, VAT1L, VAV2, VAV3, VCPKMT, VDAC3, VEGFA, VEGFD, VEPH1, VGF, VHL, VIP, VIPR2, VKORC1L1, VMA22, VOPP1,
VPREB1, VPS13A, VPS13C, VPS25, VPS26C, VPS33A, VPS37A, VPS37B, VPS37C, VPS52, VRK1, VRK3, VSTM2B, VSTM2L, VTI1A, VTN, VWA3B, VWA5B1, VWA8, VWC2L, WAPL, WARS1, WARS2, WASF1, WASF2,
WASF3, WBP2, WBP2NL, WDR1, WDR11, WDR17, WDR24, WDR25, WDR33, WDR4, WDR53, WDR59, WDR62, WDR7, WDR72, WDR77, WFS1, WHRN, WIPI2, WNK1, WNT1, WNT11, WNT2B, WNT3A, WNT7B,
WNT8B, WNT9A, WRAP73, WRN, WRNIP1, WSB2, WSCD1, WSCD2, WTIP, WWP2, WWTR1, XAB2, XCL1, XIAP, XIRP2, XK, XKR4, XKR6, XKR7, XKR9, XPO1, XPO4, XPO6, XPO7, XXYLT1,
XYLB, XYLT1, YAF2, YAP1, YIF1A, YIPF5, YJU2, YJU2B, YKT6, YPEL5, YRDC, YTHDF1, YWHAE, YWHAG, YWHAH, YWHAQ, YY1, ZAP70, ZBED5, ZBTB1, ZBTB16, ZBTB18, ZBTB20, ZBTB21, ZBTB24,
ZBTB45, ZBTB46, ZBTB49, ZBTB8A, ZBTB9, ZC3H10, ZC3H11A, ZC3H12A, ZC3H13, ZC3H3, ZC3H8, ZC3HAV1, ZC3HC1, ZCCHC14, ZCCHC7, ZDHHC16, ZDHHC2, ZDHHC22, ZDHHC4, ZDHHC6, ZDHHC7, ZFAND2A, ZFAND3, ZFAT, ZFHX2,
ZFHX4, ZFP2, ZFP37, ZFP64, ZFP90, ZFP91, ZFPM1, ZFYVE1, ZFYVE16, ZFYVE19, ZFYVE27, ZFYVE28, ZG16, ZHX3, ZIC4, ZIK1, ZKSCAN2, ZMAT2, ZMAT3, ZMAT4, ZMIZ1, ZMPSTE24, ZMYM4, ZMYND11, ZMYND19,
ZMYND8, ZNF12, ZNF143, ZNF169, ZNF175, ZNF180, ZNF2, ZNF207, ZNF208, ZNF213, ZNF217, ZNF219, ZNF226, ZNF260, ZNF274, ZNF280C, ZNF281, ZNF292, ZNF3, ZNF322, ZNF324, ZNF326, ZNF35, ZNF358, ZNF367,
ZNF398, ZNF407, ZNF410, ZNF420, ZNF423, ZNF426, ZNF449, ZNF454, ZNF471, ZNF516, ZNF519, ZNF521, ZNF536, ZNF565, ZNF566, ZNF579, ZNF606, ZNF616, ZNF629, ZNF638, ZNF646, ZNF653, ZNF654, ZNF665, ZNF668,
ZNF669, ZNF672, ZNF689, ZNF704, ZNF706, ZNF746, ZNF784, ZNF787, ZNF821, ZNF827, ZNF831, ZNF865, ZNF91, ZNHIT1, ZNHIT3, ZP1, ZRANB1, ZRANB2, ZSCAN10, ZSWIM1, ZSWIM5, ZSWIM6, ZW10, ZWINT, ZXDC

Link: http://www.ncbi.nlm.nih.gov/gene/5978
